Organism: Homo sapiens
Source: Enrichr library GeDiPNet 2023
Set type: genes associated with a disease
Resource: http://gedipnet.bicnirrh.res.in/

Genes (35):
- ABCB1 (ATP binding cassette subfamily B member 1)
- ADAM19 (ADAM metallopeptidase domain 19)
- AMPD3 (adenosine monophosphate deaminase 3)
- BPI (bactericidal permeability increasing protein)
- CACNA1C (calcium voltage-gated channel subunit alpha1 C)
- CLDN11 (claudin 11)
- CNTNAP2 (contactin associated protein 2)
- COMT (catechol-O-methyltransferase)
- DDC (dopa decarboxylase)
- DGCR8 (DGCR8 microprocessor complex subunit)
- DIPK1A (divergent protein kinase domain 1A)
- DTNBP1 (dystrobrevin binding protein 1)
- HLA-A (major histocompatibility complex, class I, A)
- IFNA2 (interferon alpha 2)
- KCNMB2 (potassium calcium-activated channel subfamily M regulatory beta subunit 2)
- LINC00243 (long independently transcribed non-coding RNA 243)
- LINC01602 (long independently transcribed non-coding RNA 1602)
- LMX1B (LIM homeobox transcription factor 1 beta)
- MAD1L1 (mitotic arrest deficient 1 like 1)
- MAOA (monoamine oxidase A)
- NALCN (sodium leak channel, non-selective)
- NALCN-AS1 (NALCN antisense RNA 1)
- NCKAP5 (NCK associated protein 5)
- NOS1 (nitric oxide synthase 1)
- PGPEP1 (pyroglutamyl-peptidase I)
- PHF8 (PHD finger protein 8)
- PIK3C2A (phosphatidylinositol-4-phosphate 3-kinase catalytic subunit type 2 alpha)
- POMC (proopiomelanocortin)
- RIN2 (Ras and Rab interactor 2)
- SAA2 (serum amyloid A2)
- SAA2-SAA4 (SAA2-SAA4 readthrough)
- SPTLC1 (serine palmitoyltransferase long chain base subunit 1)
- TRPC6 (transient receptor potential cation channel subfamily C member 6)
- TTLL6 (tubulin tyrosine ligase like 6)
- XK (X-linked Kx blood group antigen, Kell and VPS13A binding protein)

Set: Mental Disorders
